TG(20:2n6/16:1(9Z)/22:2(13Z,16Z))
Homo sapiens, Harmonizome dataset HMDB Metabolites of Enzymes

Link: http://www.hmdb.ca/metabolites/HMDB53371
Set type: metabolite
Association: protein-metabolite associations by manual literature curation
Measurement: association by literature curation

Genes (34):
- CPT1A (carnitine palmitoyltransferase 1A)
- APOA1 (apolipoprotein A1)
- PNLIP (pancreatic lipase)
- MOGAT3 (monoacylglycerol O-acyltransferase 3)
- DGAT1 (diacylglycerol O-acyltransferase 1)
- PNLIPRP2 (pancreatic lipase related protein 2 (gene/pseudogene))
- PNPLA3 (patatin like domain 3, 1-acylglycerol-3-phosphate O-acyltransferase)
- CPT2 (carnitine palmitoyltransferase 2)
- P4HB (prolyl 4-hydroxylase subunit beta)
- APOE (apolipoprotein E)
- APOA4 (apolipoprotein A4)
- MTTP (microsomal triglyceride transfer protein)
- LPL (lipoprotein lipase)
- LIPA (lipase A, lysosomal acid type)
- CEL (carboxyl ester lipase)
- CETP (cholesteryl ester transfer protein)
- LIPF (lipase F, gastric type)
- CPT1B (carnitine palmitoyltransferase 1B)
- APOB (apolipoprotein B)
- MOGAT1 (monoacylglycerol O-acyltransferase 1)
- CES1 (carboxylesterase 1)
- PLB1 (phospholipase B1)
- DGAT2 (diacylglycerol O-acyltransferase 2)
- LIPE (lipase E, hormone sensitive type)
- LIPC (lipase C, hepatic type)
- LIPG (lipase G, endothelial type)
- PNLIPRP1 (pancreatic lipase related protein 1)
- APOA5 (apolipoprotein A5)
- MGLL (monoglyceride lipase)
- CD36 (CD36 molecule (CD36 blood group))
- SLC27A1 (solute carrier family 27 member 1)
- PNPLA4 (patatin like domain 4, phospholipase and triacylglycerol lipase)
- MOGAT2 (monoacylglycerol O-acyltransferase 2)
- APOC3 (apolipoprotein C3)
